PALMITOYL-CARNITINE
Homo sapiens, DGIdb

Targets (4):
- DRD1 (dopamine receptor D1): DTC
- EHMT2 (euchromatic histone lysine methyltransferase 2): DTC
- RGS4 (regulator of G protein signaling 4): DTC
- USP1 (ubiquitin specific peptidase 1): DTC
